# positive regulation of intracellular protein transport

Organism: Rattus norvegicus
Source: Gene Ontology annotations
Aspect: biological process
Evidence codes: IDA direct assay; IEA electronic annotation; IMP mutant phenotype; ISO sequence orthology; ISS sequence or structural similarity

Any process that activates or increases the frequency, rate or extent of the directed movement of proteins within cells.

Genes annotated directly (10):
- Cdc42 (cell division cycle 42): involved in, IMP PMID:21844200
- Chrm1 (cholinergic receptor, muscarinic 1): involved in, IDA PMID:17908240
- Dctn1 (dynactin subunit 1): involved in, ISS
- Eif3e (eukaryotic translation initiation factor 3 subunit E): involved in, IMP PMID:23737983
- Kif3a (kinesin family member 3a): involved in, IMP PMID:15048131
- Kif5b (kinesin family member 5B): involved in, IMP PMID:17241275
- Plk3 (polo-like kinase 3): involved in, ISS; IEA; ISO
- Rab29 (RAB29, member RAS oncogene family): involved in, ISS; IEA; ISO
- Tpr (translocated promoter region, nuclear basket protein): involved in, ISS; IEA; ISO
- Vamp2 (vesicle-associated membrane protein 2): acts upstream of or within, ISO

Genes annotated directly: involved in, IEA; ISO (7):
Cep131, Ice1, Kif20b, Oaz2, Oaz3, Pcm1, Zfand1

Genes annotated directly: involved in, ISS; ISO (4):
Oaz1, Prr5l, Ripor1, Rufy3

Genes annotated directly: involved in, ISO (6):
Pcnt Trpv4 Pdcd10 Cep290 B3gat3 Asph

Further genes annotated to more specific terms (72):
Akap5 Akt1 Anp32b Bag3 Brca1 Camk1 Camk4 Cdh1 Cdk1 Chp2 Commd1 Ctdspl2 Dmap1 Ect2 Efcab7 Emd Ep300 Fam170a Flna Gas6 Gli3 Gper1 Gsk3b Hcls1 Hdac3
Hsp90aa1 Hsp90ab1 Hyal2 Il6 Ipo5 Jak2 Jup Lep Mapk1 Mapk14 Mavs Mdm2 Mllt6 Nutf2 Pik3r1 Pik3r2 Ppm1a Prkaca Prkcd Prkcq Prkd1 Prpf4b Ptgs2 Ptpn22 Ptpn5
Ran Rapgef3 Rbm22 Sfn Shh Sirt6 Smo Tardbp Tek Tgfb1 Tnfrsf1a Trim28 Uaca Ubr5 Wipf1 Xbp1 Xpo4 Ywhae Zc3h12a Zdhhc2 Zic1 Zpr1

Identifier: GO:0090316
Parent terms: is a positive regulation of intracellular transport; is a regulation of intracellular protein transport; is a positive regulation of protein transport
Regulates: positively regulates intracellular protein transport
Child terms with annotated genes: positive regulation of protein import into nucleus (53); positive regulation of protein export from nucleus (23); positive regulation of axo-dendritic protein transport (1); positive regulation of endosome to plasma membrane protein transport (3)
